Organism: Mus musculus
Source: Mouse Genome Informatics, Mammalian Phenotype annotations of single-gene genotypes

Genes whose perturbation gives this phenotype (4):
- Hesx1 (homeobox gene expressed in ES cells): Hesx1<tm1Icar>/Hesx1<tm1Icar> PMID:9620767
- Nkx2-1 (NK2 homeobox 1): Nkx2-1<tm1Shk>/Nkx2-1<tm1Shk> PMID:9806931
- Nog (noggin): Nog<tm1Amc>/Nog<tm1Amc> PMID:17359964
- Sox3 (SRY (sex determining region Y)-box 3): Sox3<tm1Pqt>/Y PMID:23505376

Phenotype: absent pituitary infundibular stalk
absence of the apical portion of the tubular structure extending from the hypothalamus to the posterior lobe of the pituitary gland
Identifier: MP:0014198
Synonyms: absent hypophyseal stalk; absent infundibular stem; absent pituitary infundibulum
Parent terms: is a abnormal pituitary infundibular stalk morphology
